# calcitonin receptor binding

Organism: Sus scrofa
Source: Gene Ontology annotations
Aspect: molecular function
Evidence codes: IBA biological aspect of ancestor

Binding to a calcitonin receptor.

Genes annotated directly: enables, IBA (4):
CRSP-2 CRSP3 F1S983 LOC396563

Identifier: GO:0031716
Parent terms: is a G protein-coupled receptor binding
